Gene set: abnormal inner ear canal morphology
Species: Mus musculus (genes given as human orthologs)
Database: Harmonizome dataset MPO Gene-Phenotype Associations
Description: any structural anomaly of the tubular ducts of the inner ear (Mammalian Phenotype Ontology, MP_0002729)
Link: http://www.informatics.jax.org/searches/Phat.cgi?id=MP:0002729
Set type: phenotype
Association: gene-phenotype associations from phenotyping studies of knockout mice
Measurement: association by various assays depending on phenotype

Genes (56):
- LOC102723475 (potassium voltage-gated channel subfamily E regulatory subunit 1B)
- LMO4 (LIM domain only 4)
- NTRK2 (neurotrophic receptor tyrosine kinase 2)
- NR4A3 (nuclear receptor subfamily 4 group A member 3)
- IGF1R (insulin like growth factor 1 receptor)
- FGFR2 (fibroblast growth factor receptor 2)
- MAFB (MAF bZIP transcription factor B)
- FOXI1 (forkhead box I1)
- NTN1 (netrin 1)
- FGF10 (fibroblast growth factor 10)
- JAG1 (jagged canonical Notch ligand 1)
- SLITRK6 (SLIT and NTRK like family member 6)
- LRIG3 (leucine rich repeats and immunoglobulin like domains 3)
- BMP4 (bone morphogenetic protein 4)
- ESPN (espin)
- OTOG (otogelin)
- POU3F4 (POU class 3 homeobox 4)
- LMX1A (LIM homeobox transcription factor 1 alpha)
- PAX2 (paired box 2)
- MYO6 (myosin VI)
- HMX2 (H6 family homeobox 2)
- NAGLU (N-acetyl-alpha-glucosaminidase)
- S1PR2 (sphingosine-1-phosphate receptor 2)
- MCOLN3 (mucolipin TRP cation channel 3)
- OTX1 (orthodenticle homeobox 1)
- SRRM4 (serine/arginine repetitive matrix 4)
- HMX3 (H6 family homeobox 3)
- GRXCR1 (glutaredoxin and cysteine rich domain containing 1)
- EYA1 (EYA transcriptional coactivator and phosphatase 1)
- EFNB2 (ephrin B2)
- VANGL2 (VANGL planar cell polarity protein 2)
- TGFB2 (transforming growth factor beta 2)
- TBX1 (T-box transcription factor 1)
- BDNF (brain derived neurotrophic factor)
- CHD7 (chromodomain helicase DNA binding protein 7)
- ZEB1 (zinc finger E-box binding homeobox 1)
- GATA3 (GATA binding protein 3)
- TBX10 (T-box transcription factor 10)
- SLC12A2 (solute carrier family 12 member 2)
- KCNQ1 (potassium voltage-gated channel subfamily Q member 1)
- FIGN (fidgetin, microtubule severing factor)
- DLX5 (distal-less homeobox 5)
- SLC26A4 (solute carrier family 26 member 4)
- SIX1 (SIX homeobox 1)
- SOX2 (SRY-box transcription factor 2)
- GLI3 (GLI family zinc finger 3)
- CACNG2 (calcium voltage-gated channel auxiliary subunit gamma 2)
- NFIX (nuclear factor I X)
- SHH (sonic hedgehog signaling molecule)
- GBX2 (gastrulation brain homeobox 2)
- KCNJ10 (potassium inwardly rectifying channel subfamily J member 10)
- POU4F3 (POU class 4 homeobox 3)
- PAX3 (paired box 3)
- FGF3 (fibroblast growth factor 3)
- BMP7 (bone morphogenetic protein 7)
- HOXA1 (homeobox A1)
